Endothelial cell, Liver
Homo sapiens, CellMarker 2.0

Cell Ontology: CL:0000115
Papers: Endothelial markers in malignant vascular tumours of the liver: superiority of QB-END/10 over von Willebrand factor and Ulex europaeus agglutinin 1. Journal of clinical pathology 1991 (PMID 1705261) | Immunohistochemical patterns of human liver sinusoids under different conditions of pathologic perfusion. Virchows Archiv : an international journal of pathology 2001 (PMID 11407479) | Endothelium in hepatic cavernous hemangiomas does not express the hyaluronan receptor for endocytosis. Human pathology 2002 (PMID 11979365) | Immunohistochemical expression of endothelial markers CD31, CD34, von Willebrand factor, and Fli-1 in normal human tissues. The journal of histochemistry and cytochemistry : official journal of the Histochemistry Society 2005 (PMID 16234507) | Growth hormone in vascular pathology: neovascularization and expression of receptors is associated with cellular proliferation. Anticancer research 2008 (PMID 18225592) | Prokineticin 2/Bv8 is expressed in Kupffer cells in liver and is down regulated in human hepatocellular carcinoma. World journal of gastroenterology 2008 (PMID 18300343) | Mesenchymal progenitor cells in mouse foetal liver regulate differentiation and proliferation of hepatoblasts. Liver international : official journal of the International Association for the 2013 (PMID 24238062) | Cell expression patterns of CD147 in N-diethylnitrosamine/phenobarbital-induced mouse hepatocellular carcinoma. Journal of molecular histology 2014 (PMID 25447507)
Tissue: Liver
Condition: normal

Marker genes (84):
- ARGLU1 (arginine and glutamate rich 1): single-cell sequencing (PMID 28614297)
- GBP4 (guanylate binding protein 4): single-cell sequencing (PMID 28614297)
- HES1 (hes family bHLH transcription factor 1): single-cell sequencing (PMID 28614297)
- STAB1 (stabilin 1): single-cell sequencing (PMID 28614297)
- DLG1 (discs large MAGUK scaffold protein 1): single-cell sequencing (PMID 28614297)
- MCAM (melanoma cell adhesion molecule): reported as CD146; experiment (PMID 26407160)
- CTSL (cathepsin L): single-cell sequencing (PMID 28614297)
- KIF1B (kinesin family member 1B): single-cell sequencing (PMID 28614297)
- DCLRE1C (DNA cross-link repair 1C): single-cell sequencing (PMID 28614297)
- EFNB2 (ephrin B2): single-cell sequencing (PMID 28614297)
- GGA2 (golgi associated, gamma adaptin ear containing, ARF binding protein 2): single-cell sequencing (PMID 28614297)
- OIT3 (oncoprotein induced transcript 3): single-cell sequencing (PMID 28614297)
- CDC73 (cell division cycle 73): single-cell sequencing (PMID 28614297)
- PIK3C2A (phosphatidylinositol-4-phosphate 3-kinase catalytic subunit type 2 alpha): single-cell sequencing (PMID 28614297)
- DLK1 (delta like non-canonical Notch ligand 1): experiment (PMID 24238062)
- KLHL28 (kelch like family member 28): single-cell sequencing (PMID 28614297)
- ZNF286B (zinc finger protein 286B (pseudogene)): single-cell sequencing (PMID 28614297)
- GNG11 (G protein subunit gamma 11): single-cell sequencing (PMID 28614297)
- TCF12 (transcription factor 12): single-cell sequencing (PMID 28614297)
- FOSB (FosB proto-oncogene, AP-1 transcription factor subunit): single-cell sequencing (PMID 28614297)
- SECISBP2L (SECIS binding protein 2 like): single-cell sequencing (PMID 28614297)
- ATP10D (ATPase phospholipid transporting 10D (putative)): single-cell sequencing (PMID 28614297)
- PECAM128: experiment (PMID 34103479)
- CDKL1 (cyclin dependent kinase like 1): single-cell sequencing (PMID 28614297)
- DUSP5 (dual specificity phosphatase 5): single-cell sequencing (PMID 28614297)
- IL1R1 (interleukin 1 receptor type 1): single-cell sequencing (PMID 28614297)
- DIPK2A (divergent protein kinase domain 2A): reported as C3orf58; single-cell sequencing (PMID 28614297)
- RIN2 (Ras and Rab interactor 2): single-cell sequencing (PMID 28614297)
- DLC1 (DLC1 Rho GTPase activating protein): single-cell sequencing (PMID 28614297)
- TEX264 (testis expressed 264, ER-phagy receptor): single-cell sequencing (PMID 28614297)
- MCM3AP (minichromosome maintenance complex component 3 associated protein): single-cell sequencing (PMID 28614297)
- CRBN (cereblon): single-cell sequencing (PMID 28614297)
- FXYD6 (FXYD domain containing ion transport regulator 6): single-cell sequencing (PMID 28614297)
- MRC1 (mannose receptor C-type 1): single-cell sequencing (PMID 28614297)
- DOCK1 (dedicator of cytokinesis 1): single-cell sequencing (PMID 28614297)
- APPBP2 (amyloid beta precursor protein binding protein 2): single-cell sequencing (PMID 28614297)
- TFRC (transferrin receptor): reported as CD71; experiment (PMID 24238062)
- KDR (kinase insert domain receptor): reported as FLK1, VEGFR2; experiment (PMID 24238062, 33446637)
- HYI (hydroxypyruvate isomerase (putative)): single-cell sequencing (PMID 28614297)
- IL33 (interleukin 33): single-cell sequencing (PMID 28614297)
- FILIP1 (filamin A interacting protein 1): single-cell sequencing (PMID 28614297)
- CCDC85B (coiled-coil domain containing 85B): single-cell sequencing (PMID 28614297)
- TSPAN7 (tetraspanin 7): single-cell sequencing (PMID 28614297)
- MFN1 (mitofusin 1): single-cell sequencing (PMID 28614297)
- ADGRF5 (adhesion G protein-coupled receptor F5): reported as GPR116; single-cell sequencing (PMID 28614297)
- BTNL9 (butyrophilin like 9): single-cell sequencing (PMID 28614297)
- CLEC4M (C-type lectin domain family 4 member M): single-cell sequencing (PMID 28614297)
- CCL14 (C-C motif chemokine ligand 14): single-cell sequencing (PMID 28614297)
- RASGRP3 (RAS guanyl releasing protein 3): single-cell sequencing (PMID 28614297)
- PPWD1 (peptidylprolyl isomerase domain and WD repeat containing 1): single-cell sequencing (PMID 28614297)
- MGAT5 (alpha-1,6-mannosylglycoprotein 6-beta-N-acetylglucosaminyltransferase): single-cell sequencing (PMID 28614297)
- CLEC4G (C-type lectin domain family 4 member G): experiment (PMID 32473193); single-cell sequencing (PMID 28614297)
- CDH5 (cadherin 5): experiment (PMID 33446637)
- CD34 (CD34 molecule): experiment (PMID 11407479, 16234507, 1705261, 33268509)
- DNASE1L3 (deoxyribonuclease 1L3): single-cell sequencing (PMID 28614297)
- F8 (coagulation factor VIII): experiment (PMID 31611679); single-cell sequencing (PMID 28614297)
- USP48 (ubiquitin specific peptidase 48): single-cell sequencing (PMID 28614297)
- BNIP1 (BCL2 interacting protein 1): single-cell sequencing (PMID 28614297)
- TER119: experiment (PMID 24238062)
- PTPRC (protein tyrosine phosphatase receptor type C): reported as CD45; experiment (PMID 24238062)
- RASGEF1B (RasGEF domain family member 1B): single-cell sequencing (PMID 28614297)
- VWF (von Willebrand factor): experiment (PMID 18300343, 31611679, 33662621)
- CHD4 (chromodomain helicase DNA binding protein 4): single-cell sequencing (PMID 28614297)
- CRHBP (corticotropin releasing hormone binding protein): single-cell sequencing (PMID 28614297)
- FCN2 (ficolin 2): single-cell sequencing (PMID 28614297)
- CD4 (CD4 molecule): single-cell sequencing (PMID 28614297)
- MPZL3 (myelin protein zero like 3): single-cell sequencing (PMID 28614297)
- CLEC2B (C-type lectin domain family 2 member B): single-cell sequencing (PMID 28614297)
- PECAM1 (platelet and endothelial cell adhesion molecule 1): reported as CD31; experiment (PMID 11407479, 11979365, 18225592, 25447507, 29527264, 31611679, 32473193, 33268509, 33446637, 33662621)
- LDB2 (LIM domain binding 2): single-cell sequencing (PMID 28614297)
- STAB2 (stabilin 2): reported as HARE; experiment (PMID 11979365, 31611679); single-cell sequencing (PMID 28614297)
- FCN3 (ficolin 3): single-cell sequencing (PMID 28614297)
- MEF2C (myocyte enhancer factor 2C): single-cell sequencing (PMID 28614297)
- ENG (endoglin): experiment (PMID 31611679, 33662621)
- PLPP3 (phospholipid phosphatase 3): reported as PPAP2B; single-cell sequencing (PMID 28614297)
- LYVE1 (lymphatic vessel endothelial hyaluronan receptor 1): experiment (PMID 31611679)
- ICAM1 (intercellular adhesion molecule 1): experiment (PMID 31611679)
- RELN (reelin): single-cell sequencing (PMID 28614297)
- C11orf96 (chromosome 11 open reading frame 96): single-cell sequencing (PMID 28614297)
- CLEC1B (C-type lectin domain family 1 member B): single-cell sequencing (PMID 28614297)
- STRN3 (striatin 3): single-cell sequencing (PMID 28614297)
- CD14 (CD14 molecule): experiment (PMID 31611679)
- TRAPPC11 (trafficking protein particle complex subunit 11): single-cell sequencing (PMID 28614297)
- BST2 (bone marrow stromal cell antigen 2): single-cell sequencing (PMID 28614297)
